# 2-(4-METHOXYPHENYL)BENZO[D]THIAZOLE

Organism: Homo sapiens
Source: DGIdb

Targets (5):
- ATAD5 (ATPase family AAA domain containing 5): DTC
- NPC1 (NPC intracellular cholesterol transporter 1): DTC
- RAB9A (RAB9A, member RAS oncogene family): DTC
- SMN1 (survival of motor neuron 1, telomeric): DTC
- SMN2 (survival of motor neuron 2, centromeric): DTC
